Gene list: Cancer Stem cell:Endometrium
Species: Homo sapiens
Database: Enrichr library CellMarker Augmented 2021
Set type: marker genes of a cell type
Resource: http://biocc.hrbmu.edu.cn/CellMarker/

Genes (100):
- ADAM28 (ADAM metallopeptidase domain 28)
- AGR3 (anterior gradient 3, protein disulphide isomerase family member)
- AHR (aryl hydrocarbon receptor)
- ANXA1 (annexin A1)
- ANXA2 (annexin A2)
- ANXA4 (annexin A4)
- AQP5 (aquaporin 5)
- ARSD (arylsulfatase D)
- B3GNT5 (UDP-GlcNAc:betaGal beta-1,3-N-acetylglucosaminyltransferase 5)
- B3GNT7 (UDP-GlcNAc:betaGal beta-1,3-N-acetylglucosaminyltransferase 7)
- CAPN2 (calpain 2)
- CASP1 (caspase 1)
- CASP4 (caspase 4)
- CCL28 (C-C motif chemokine ligand 28)
- CD44 (CD44 molecule (IN blood group))
- CD74 (CD74 molecule)
- CDC50B (cell division cycle 50 P4-ATPase accessory subunit B)
- CDCP1 (CUB domain containing protein 1)
- CEACAM6 (CEA cell adhesion molecule 6)
- CEACAM7 (CEA cell adhesion molecule 7)
- CFTR (CF transmembrane conductance regulator)
- CLCA4 (chloride channel accessory 4)
- CLIC6 (CLIC family member 6)
- COL17A1 (collagen type XVII alpha 1 chain)
- CP (ceruloplasmin)
- CPA3 (carboxypeptidase A3)
- CXCL1 (C-X-C motif chemokine ligand 1)
- CXCL8 (C-X-C motif chemokine ligand 8)
- DDX60 (DExD/H-box helicase 60)
- DDX60L (DExD/H-box 60 like)
- DMBT1 (deleted in malignant brain tumors 1)
- DUOX2 (dual oxidase 2)
- DUSP6 (dual specificity phosphatase 6)
- EMP1 (epithelial membrane protein 1)
- ETV6 (ETS variant transcription factor 6)
- F3 (coagulation factor III, tissue factor)
- FAM3D (FAM3 metabolism regulating signaling molecule D)
- FOS (Fos proto-oncogene, AP-1 transcription factor subunit)
- FOSL2 (FOS like 2, AP-1 transcription factor subunit)
- GBP1 (guanylate binding protein 1)
- GBP3 (guanylate binding protein 3)
- GSDMD (gasdermin D)
- GSN (gelsolin)
- HLA-A (major histocompatibility complex, class I, A)
- IDO1 (indoleamine 2,3-dioxygenase 1)
- IFI16 (interferon gamma inducible protein 16)
- IGFBP7 (insulin like growth factor binding protein 7)
- IL18 (interleukin 18)
- IL33 (interleukin 33)
- ITGA6 (integrin subunit alpha 6)
- ITGB6 (integrin subunit beta 6)
- ITGB8 (integrin subunit beta 8)
- KLF6 (KLF transcription factor 6)
- LAMC2 (laminin subunit gamma 2)
- LCN2 (lipocalin 2)
- LGALS3 (galectin 3)
- LY75 (lymphocyte antigen 75)
- MALL (mal, T cell differentiation protein like)
- MAML2 (mastermind like transcriptional coactivator 2)
- MDFIC (MyoD family inhibitor domain containing)
- ME3 (malic enzyme 3)
- MMP14 (matrix metallopeptidase 14)
- MMP7 (matrix metallopeptidase 7)
- MVP (major vault protein)
- MXRA5 (matrix remodeling associated 5)
- MYOF (myoferlin)
- NFE2L2 (NFE2 like bZIP transcription factor 2)
- NFKBIZ (NFKB inhibitor zeta)
- NSUN7 (NOP2/Sun RNA methyltransferase family member 7)
- NT5E (5'-nucleotidase ecto)
- OLFM4 (olfactomedin 4)
- PARP14 (poly(ADP-ribose) polymerase family member 14)
- PIGR (polymeric immunoglobulin receptor)
- PLAU (plasminogen activator, urokinase)
- PLSCR1 (phospholipid scramblase 1)
- PRDM1 (PR/SET domain 1)
- PROM1 (prominin 1)
- PRR5L (proline rich 5 like)
- PSMB8 (proteasome 20S subunit beta 8)
- RARRES1 (retinoic acid receptor responder 1)
- S100A10 (S100 calcium binding protein A10)
- S100A6 (S100 calcium binding protein A6)
- SAMD9L (sterile alpha motif domain containing 9 like)
- SAT1 (spermidine/spermine N1-acetyltransferase 1)
- SERPINB1 (serpin family B member 1)
- SERPINB3 (serpin family B member 3)
- SGK1 (serum/glucocorticoid regulated kinase 1)
- SLC28A3 (solute carrier family 28 member 3)
- SNTB1 (syntrophin beta 1)
- SOCS3 (suppressor of cytokine signaling 3)
- TCN1 (transcobalamin 1)
- TCN2 (transcobalamin 2)
- TGFBI (transforming growth factor beta induced)
- TGFBR2 (transforming growth factor beta receptor 2)
- TLR3 (toll like receptor 3)
- TMBIM1 (transmembrane BAX inhibitor motif containing 1)
- TNC (tenascin C)
- VWA5A (von Willebrand factor A domain containing 5A)
- WFDC2 (WAP four-disulfide core domain 2)
- ZFP36L1 (ZFP36 like 1 zinc finger CCCH-type)
